# stereocilium bundle organization

Organism: Mus musculus
Source: Gene Ontology annotations
Aspect: biological process
Evidence codes: IMP mutant phenotype

A process that is carried out at the cellular level which results in the assembly, arrangement of constituent parts, or disassembly of a sensory hair cell stereocilium bundle.

Genes annotated directly (2):
- Emx2 (empty spiracles homeobox 2): involved in, IMP PMID:34001891
- Gpr156 (G protein-coupled receptor 156): involved in, IMP PMID:34001891

Identifier: GO:0160194
Parent terms: is a cellular component organization
